PTPN18 (Homo sapiens): relations recorded in curated interaction databases

PTPN18 interacts with AATK (IntAct/BioGRID) [PMID 28065597]; ABL1 (HPRD) [PMID 11163214]; ABL2 (IntAct) [PMID 23322602]; AIFM1 (IntAct/BioGRID) [PMID 27880917]; AIP (IntAct/BioGRID) [PMID 27880917, 28675297]; ARF1 (BioGRID) [PMID 27432908]; ARHGAP5 (HPRD) [PMID 12554790]; ARL1 (BioGRID) [PMID 27432908]; ATP5F1A (IntAct/BioGRID) [PMID 27880917]; ATXN2 (IntAct/BioGRID) [PMID 27880917]; BAG2 (IntAct/BioGRID) [PMID 27880917]; BAG5 (IntAct/BioGRID) [PMID 27880917, 33961781]; BTRC (IntAct) [PMID 25081058]; CDIPT (BioGRID) [PMID 27432908]; CNKSR1 (BioGRID) [PMID 34187934]; CPVL (BioGRID) [PMID 27432908]; CSK (HPRD) [PMID 11158295]; CTSB (BioGRID) [PMID 27432908]; DNAJA2 (IntAct/BioGRID) [PMID 27880917]; DNAJB1 (IntAct/BioGRID) [PMID 27880917]; DNAJC7 (IntAct/BioGRID) [PMID 27880917]; EGFR (IntAct/BioGRID) [PMID 24658140, 25402006, 31980649]; ERBB2 (IntAct/HPRD) [PMID 14660651, 25081058]; GAB1 (HPRD) [PMID 14660651]; GLA (BioGRID) [PMID 27432908].
PTPN18 interacts with GRB2 (IntAct/BioGRID) [PMID 21706016]; HAX1 (BioGRID) [PMID 27432908]; HNF4A (BIND) [PMID 14988562]; HNRNPL (BioGRID) [PMID 28611215]; HSPA8 (BioGRID) [PMID 33961781]; HSPD1 (BioGRID) [PMID 28675297]; IRS4 (IntAct/BioGRID) [PMID 27880917]; LZTS2 (BioGRID) [PMID 28675297]; MAIP1 (BioGRID) [PMID 27432908]; MLLT11 (IntAct/BioGRID) [PMID 27880917]; MOV10 (BioGRID) [PMID 22658674]; NDUFS3 (BioGRID) [PMID 27432908]; NUP155 (IntAct/BioGRID) [PMID 27880917]; NXF1 (BioGRID) [PMID 22658674]; PASK (BioGRID) [PMID 33961781]; PPP2R5D (BioGRID) [PMID 33961781]; PSTPIP1 (IntAct/BioGRID/HPRD) [PMID 9265651, 9422760, 35152348]; PSTPIP2 (IntAct/BioGRID/HPRD) [PMID 9804817, 27432908, 27880917, 28675297, 33961781]; RHOT1 (BioGRID) [PMID 27432908]; RIGI (BioGRID) [PMID 32513696]; SDF4 (IntAct/BioGRID) [PMID 27880917]; SH2D1B (IntAct) [PMID 23322602]; SIPA1L2 (BioGRID) [PMID 28675297]; SRC (HPRD) [PMID 12554790]; SSTR4 (BioGRID) [PMID 27432908].
PTPN18 interacts with STIP1 (BioGRID) [PMID 27432908, 28675297]; STOML2 (IntAct/BioGRID) [PMID 27880917]; STUB1 (BioGRID) [PMID 33961781]; TANGO6 (BioGRID) [PMID 33961781]; TARS2 (IntAct/BioGRID) [PMID 27880917]; TEC (HPRD) [PMID 14679216]; TIPRL (BioGRID) [PMID 33961781]; TMX3 (BioGRID) [PMID 27432908]; TRIM7 (BioGRID) [PMID 33961781]; TUBB2A (IntAct/BioGRID) [PMID 27880917]; TUBB6 (IntAct/BioGRID) [PMID 27880917]; WRAP73 (BioGRID) [PMID 33961781]; ZNG1B (BioGRID) [PMID 27432908]; ZNG1C (BioGRID) [PMID 33961781].